# Smith-Lemli-Opitz Syndrome

Organism: Homo sapiens
Source: DisGeNET, all sources
Class: Disease or Syndrome

Score 0.3 or more (1):
- DHCR7 (7-dehydrocholesterol reductase)

Score 0.1 to 0.3 (1):
- PAX6 (paired box 6)

Score below 0.1, mostly text-mined (28):
- ABCA1 (ATP binding cassette subfamily A member 1)
- APOE (apolipoprotein E)
- FDFT1 (farnesyl-diphosphate farnesyltransferase 1)
- KCNMA1 (potassium calcium-activated channel subfamily M alpha 1)
- ACADSB (acyl-CoA dehydrogenase short/branched chain)
- APEX1 (apurinic/apyrimidinic endodeoxyribonuclease 1)
- STS (steroid sulfatase)
- AUH (AU RNA binding methylglutaconyl-CoA hydratase)
- CTNNB1 (catenin beta 1)
- CTSD (cathepsin D)
- HMGCR (3-hydroxy-3-methylglutaryl-CoA reductase)
- HTR1A (5-hydroxytryptamine receptor 1A)
- LDLR (low density lipoprotein receptor)
- NOS1 (nitric oxide synthase 1)
- NOS2 (nitric oxide synthase 2)
- SLC67A1 (solute carrier family 67 member 1)
- POMC (proopiomelanocortin)
- RHO (rhodopsin)
- SAFB (scaffold attachment factor B)
- SC5D (sterol-C5-desaturase)
- SHH (sonic hedgehog signaling molecule)
- TRPV1 (transient receptor potential cation channel subfamily V member 1)
- FZD5 (frizzled class receptor 5)
- FZD1 (frizzled class receptor 1)
- TRPA1 (transient receptor potential cation channel subfamily A member 1)
- GJB6 (gap junction protein beta 6)
- ACAD8 (acyl-CoA dehydrogenase family member 8)
- MED19 (mediator complex subunit 19)

UMLS: C0175694
